Charcot-Marie-Tooth disease type 2B2
Drosophila melanogaster, Alliance of Genome Resources disease annotations

A Charcot-Marie-Tooth disease type 2 that has material basis in homozygous mutation in the MED25 gene.

Identifier: DOID:0110179
Synonyms: ARCMT2B; AR-CMT2B2; Autosomal recessive axonal CMT4C3; Charcot-Marie-Tooth disease, axonal, autosomal recessive, B2; CHARCOT-MARIE-TOOTH DISEASE, AXONAL, AUTOSOMAL RECESSIVE, TYPE 2B2; Charcot-Marie-Tooth Disease, Axonal, Autosomal Recessive, Type B2
Parent terms: is a Charcot-Marie-Tooth disease type 2; is a autosomal recessive disease
Evidence codes: IEA electronic annotation

Associated genes (1):
- PNKP (Polynucleotide kinase 3'-phosphatase): implicated via orthology, IEA based on PNKP (Hsa)
